Gene list: Formation of HIV-1 elongation complex containing HIV-1 Tat
Species: Homo sapiens
Database: Harmonizome dataset Reactome Pathways
Link: http://www.reactome.org/PathwayBrowser/#/R-HSA-167200
Set type: pathway
Association: protein-pathway associations from curated pathways
Measurement: association by literature curation

Genes (42):
POLR2J POLR2A SUPT16H SSRP1 ELOB POLR2E POLR2B GTF2F1 NELFE NELFCD CDK7 ERCC3 POLR2F CCNH CCNT1 ELOC SUPT5H TCEA1 POLR2C ELOA ERCC2 TAT NELFB POLR2K ELL
POLR2I NCBP2 MNAT1 GTF2H4 GTF2H1 NCBP1 NELFA POLR2L CDK9 GTF2H2 POLR2H POLR2G CTDP1 GTF2F2 GTF2H3 POLR2D SUPT4H1
